Organism: Homo sapiens
Source: DSigDB
Evidence: PubChem bioassay activity

Targets (3):
- CYP3A4 (cytochrome P450 family 3 subfamily A member 4): Potency 12.5893 uM
- HPGD (15-hydroxyprostaglandin dehydrogenase): Potency 14.1254 uM
- CYP1A2 (cytochrome P450 family 1 subfamily A member 2)

Compound: Altanserin
